GIP (Homo sapiens): relations recorded in curated interaction databases

GIP interacts with ADAMTSL4 (IntAct/BioGRID) [PMID 25416956]; ADD3 (BioGRID) [PMID 33961781]; ADGRB2 (BioGRID) [PMID 21787750]; ARNT (BioGRID) [PMID 33961781]; ARSK (BioGRID) [PMID 33961781]; CALCA (BioGRID) [PMID 33961781]; CALCB (BioGRID) [PMID 33961781]; CCNA2 (IntAct/BioGRID) [PMID 28514442, 33961781]; CDKN2C (BioGRID) [PMID 33961781]; CFAP410 (BioGRID) [PMID 33961781]; COL12A1 (BioGRID) [PMID 33961781]; COL14A1 (IntAct/BioGRID) [PMID 28514442, 33961781]; COL6A1 (BioGRID) [PMID 33961781]; CPE (BioGRID) [PMID 33961781]; CRELD2 (BioGRID) [PMID 33961781]; CTU1 (BioGRID) [PMID 33961781]; DLX6 (BioGRID) [PMID 33961781]; DPP4 (IntAct) [PMID 21314817]; DTYMK (BioGRID) [PMID 33961781]; EOGT (BioGRID) [PMID 33961781]; FAP (IntAct) [PMID 21314817]; FMC1 (BioGRID) [PMID 33961781]; GIPR (IntAct/DIP/BioGRID/HPRD) [PMID 15655707, 17715056]; GNPAT (BioGRID) [PMID 33961781]; HBA1 (BioGRID) [PMID 33961781].
GIP interacts with HBA2 (BioGRID) [PMID 33961781]; IDUA (BioGRID) [PMID 33961781]; KRTAP10-3 (BioGRID) [PMID 25416956]; LACRT (BioGRID) [PMID 33961781]; NOTCH2NLA (IntAct/BioGRID) [PMID 25416956]; OLFM2 (BioGRID) [PMID 33961781]; ORC4 (BioGRID) [PMID 33961781]; P3H3 (BioGRID) [PMID 33961781]; POLR2J (IntAct/BioGRID) [PMID 28514442]; POMGNT2 (BioGRID) [PMID 33961781]; PRR4 (BioGRID) [PMID 33961781]; RNF41 (IntAct/BioGRID) [PMID 28514442, 33961781]; SEL1L3 (BioGRID) [PMID 33961781]; SGTA (IntAct/BioGRID) [PMID 25416956, 32296183]; SGTB (IntAct/BioGRID) [PMID 32296183]; STK26 (BioGRID) [PMID 33961781]; TMEM130 (BioGRID) [PMID 33961781]; TOR3A (BioGRID) [PMID 33961781]; TTC4 (BioGRID) [PMID 33961781]; USP22 (BioGRID) [PMID 33961781]; UXS1 (BioGRID) [PMID 33961781].